Organism: Homo sapiens
Source: Enrichr library GO Biological Process 2026
Set type: genes annotated to a Gene Ontology biological process
Resource: http://www.geneontology.org/

Genes (166):
ACHE, ADGRF1, ADGRG1, ADGRL3, AGRN, AKAP5, ANK3, APBB2, APP, APPL1, ARHGAP39, BDNF, C1QA, C1QB, C1QC, C1QL1, C1QL2, C1QL3, C1QL4, C1QTNF3, C5AR1, CACNB2, CASP3, CAST, CBLN1,
CBLN2, CBLN3, CBLN4, CDH1, CDH10, CDH2, CDH6, CDH9, CDK5, CHRNA1, CHRNA7, CNTN2, CNTN4, CNTN6, CTNND2, CX3CL1, CX3CR1, DBNL, DCTN1, DKK1, DNAJA3, DNER, DNM3, DOK7, DRD1,
DRD2, DSCAM, DVL1, EGFLAM, ELFN1, F2R, FARP1, FLRT3, FZD5, GPC4, GPHN, GPM6A, GRIA1, GRM5, HMCN2, IL1RAPL1, KIRREL3, KY, L1CAM, LRFN4, LRFN5, LRP4, LRRC4, LRRC4B, LRRC4C,
LRRK2, MAPT, MUSK, MYOT, NBEA, NEDD4, NEDD4L, NLGN1, NLGN2, NLGN3, NLGN4X, NLGN4Y, NRCAM, NRXN1, NRXN2, NTNG1, NTNG2, PAK3, PCDHB10, PCDHB11, PCDHB13, PCDHB14, PCDHB16, PCDHB2, PCDHB3,
PCDHB4, PCDHB5, PCDHB6, PCDHB9, PCDHGC4, PCDHGC5, PDZRN3, PIN1, PLXNA1, PLXNA2, PLXNA3, PLXNA4, PLXNB1, PLXNB2, PLXNB3, PLXNC1, PLXND1, POU4F1, PPFIA1, PPFIA2, PPFIA3, PPFIA4, PPFIBP1, PPFIBP2, PRRT1,
PSEN1, PTEN, PTK7, PTPRD, PTPRF, PTPRS, RAB29, RAB39B, REST, RYK, SDF4, SDK1, SDK2, SEMA3E, SHANK1, SHANK2, SHANK3, SLC6A1, SLC8A2, SLC8A3, SLITRK1, SLITRK2, SLITRK3, SLITRK5, SLITRK6,
SNCA, SNCB, SNCG, SPOCK2, SYN1, SYN2, SYN3, TENM1, TENM2, TENM3, TENM4, VSIG10, WNT7B, XKR8, ZC4H2, ZDHHC2

Gene list: Synapse Organization (GO:0050808)
